# cis-Golgi network membrane

Organism: Mus musculus
Source: Gene Ontology annotations
Aspect: cellular component
Evidence codes: EXP inferred from experiment; IBA biological aspect of ancestor; IDA direct assay; IEA electronic annotation; IMP mutant phenotype; ISO sequence orthology; ISS sequence or structural similarity

The lipid bilayer surrounding any of the compartments that make up the cis-Golgi network.

Genes annotated directly (13):
- Atp2c1 (ATPase, Ca++-sequestering): located in, IDA PMID:19793975
- Bok (BCL2-related ovarian killer): located in, IDA PMID:23429263
- Gpr108 (G protein-coupled receptor 108): located in, IDA PMID:30332431
- Plekha8 (pleckstrin homology domain containing A8): is active in, EXP PMID:23913272; IMP PMID:23913272
- Pmel (premelanosome protein): located in, IEA; ISO
- Rab18 (RAB18, member RAS oncogene family): located in, ISS; IEA; ISO
- Rab30 (RAB30, member RAS oncogene family): located in, ISS; IEA; ISO
- Rab43 (RAB43, member RAS oncogene family): is active in, ISO | located in, ISS; IEA; ISO
- Rnf183 (ring finger protein 183): located in, IDA PMID:29300766
- Tmem165 (transmembrane protein 165): located in, IDA PMID:30622138
- Trappc3 (trafficking protein particle complex 3): is active in, IBA
- Trappc3l (trafficking protein particle complex 3 like): is active in, IBA
- Vps13b (vacuolar protein sorting 13B): located in, ISS; ISO

Genes annotated directly: located in, ISO (12):
H2-D1, H2-K1, H2-L, H2-Q1, H2-Q10, H2-Q2, H2-Q4, H2-Q6, H2-Q7, H2-Q8, H2-T23, Phtf1

Identifier: GO:0033106
Synonyms: cis Golgi network membrane
Parent terms: is a bounding membrane of organelle; part of cis-Golgi network
